Regulator (lncRNA or gene): TPTE2P1 (TPTE2 pseudogene 1)
Species: Homo sapiens
Database: LncTarD

Positively regulated targets (1):
- BCL2 (BCL2 apoptosis regulator): Colorectal cancer, cell viability(+);apoptosis process(-);cell growth(+); PMID 30382596

Negatively regulated targets (3):
- Caspase3: Colorectal cancer, cell viability(+);apoptosis process(-);cell growth(+); PMID 30382596
- PARP1 (poly(ADP-ribose) polymerase 1): Colorectal cancer, cell viability(+);apoptosis process(-);cell growth(+); PMID 30382596
- BAD (BCL2 associated agonist of cell death): Colorectal cancer, cell viability(+);apoptosis process(-);cell growth(+); PMID 30382596
